Organism: Homo sapiens
Source: ChEA3 tissue library, all tissues
Content: genes co-expressed with the factor in samples of this tissue

Co-expressed genes (300):
ATXN2L, HNRNPUL1, SF1, SRRM2, POM121, ACIN1, U2AF2, FUS, ANAPC2, BRD2, PRRC2A, CPSF7, CNOT3, FBRS, DCAF15, LENG8, PBX2, KDM5C, PPP6R1, UPF1, INPPL1, CLASRP, SETD1A, KHSRP, REXO1,
SEPTIN9, PTBP1, CCAR2, CHERP, CIC, DNM2, XAB2, SRCAP, DDX39B, TMEM259, SMG5, PRR12, NDOR1, INTS1, ZMIZ2, EML3, TYK2, ZNF592, SYMPK, LDB1, SRRT, PRPF8, UBTF, GRK2, DENND4B,
BAG6, HNRNPUL2, RAVER1, POM121C, SZRD1, PRKCSH, ATN1, ILF3, MINK1, GANAB, SCAF1, KMT2B, CSNK1G2, SNRNP70, RPL28, BAZ2A, DHX38, SF3A2, RAB35, HCFC1, CRTC2, SUPT6H, KDM2A, SF3A1, HNRNPL,
SUPT5H, NOP9, SART1, ANKRD52, ATXN7L3, ZNF865, PRPF19, ERF, STAT6, GATAD2A, TAF15, CHD3, NCOR2, MED15, PCNX3, ELF4, TAF1C, ARHGEF2, ZNF316, CSK, ISY1-RAB43, ASXL1, TGFB1, MYO9B, SBF1,
PLCG1, DDX54, INO80E, POLR2A, MLLT6, MED25, USF2, PPP1R9B, MAZ, CARM1, TRIM28, TAOK2, CMTR1, MOGS, RNF44, NBEAL2, AKT1, HDAC7, SMARCD1, ATP13A1, TRRAP, RUSF1, USP19, SMPD4, MAPKAPK2,
APH1A, MTA1, NOP53, SYVN1, CABIN1, ARHGEF1, GNB2, REPIN1, KLF13, SEC16A, PACS1, OGFR, SETD1B, EEF2, CAPN15, PHRF1, NACC1, LRCH4, NUP210, ZDHHC5, PPP1R18, STRN4, GCN1, MAN2C1, SREBF2,
SNRNP200, SH3BP1, GAK, CTDNEP1, PRMT2IP, PTPN23, GLYR1, DVL3, WDR6, CREBBP, FAM193B, ARFGAP1, CLCN7, BCL9L, WDTC1, TATDN2, SUN2, OTUD5, SENP3, ZNF598, PKN1, HIRA, CARMIL2, KLF16, RAPGEF1,
MEF2D, FBXL19, NCAPD2, EIF3B, TRAPPC10, RALY, NEURL4, NELFB, INCENP, TCF3, SBNO2, AP3D1, FLII, BTBD2, EHBP1L1, KHNYN, CPSF1, TRAPPC14, RNF40, CHTF8, HTT, SDF4, MARK2, SYNGAP1, CLUH,
PPAN-P2RY11, CTDSP1, PRRC2B, DIDO1, RXRB, PIEZO1, USP5, RNF31, CIZ1, SEC24C, ABHD17A, GRK6, PCBP1, TKT, LPCAT1, DAZAP1, ENGASE, RHOT2, PKD1P1, EIF4G1, MBD6, LMF2, HDGF, POLRMT, TRAF7,
GSK3A, MLLT1, DLST, FBRSL1, UBA1, SIN3B, LMNB2, TFE3, CLPTM1, GNAI2, MTA2, TRIM25, MAML1, TRABD, ATP2A3, SKI, SEC61A1, LONP1, CCDC88B, CDC37, RAB5C, ZC3H7B, PRCC, DHX37, DIAPH1,
RPL23AP42, AKT1S1, RP11-958N24.1, TPT1, ZSWIM8, SLC4A2, FOXM1, EFHD2, TEPSIN, EXOC7, LASP1, WDR81, EP400, PXN, ZNF710, MYBBP1A, SCAF4, WDR82, SMARCD2, ATXN1L, XPO6, PPP1R12C, ULK1, DGKZ, HUWE1,
CDC25B, ADIPOR2, FBXL6, AKT2, HNRNPUL2-BSCL2, PI4KA, AP5Z1, TNRC18, SMG7, CTDSP2, BLTP2, PACSIN2, CCDC97, PHF12, MDC1, ARHGEF18, TLE5, AKAP17A, SCRIB, UBALD2, SKIC2, LRP10, USP36, HNRNPA3, PES1

Transcription factor: ZNF384 (zinc finger protein 384)
